Gene list: PC(18:4(6Z,9Z,12Z,15Z)/20:0)
Species: Homo sapiens
Database: Harmonizome dataset HMDB Metabolites of Enzymes
Link: http://www.hmdb.ca/metabolites/HMDB08241
Set type: metabolite
Association: protein-metabolite associations by manual literature curation
Measurement: association by literature curation

Genes (77):
- ABCB4 (ATP binding cassette subfamily B member 4)
- APOA5 (apolipoprotein A5)
- ARFGAP1 (ARF GTPase activating protein 1)
- ATP10A (ATPase phospholipid transporting 10A (putative))
- ATP10B (ATPase phospholipid transporting 10B (putative))
- ATP10D (ATPase phospholipid transporting 10D (putative))
- ATP11A (ATPase phospholipid transporting 11A)
- ATP11B (ATPase phospholipid transporting 11B (putative))
- ATP11C (ATPase phospholipid transporting 11C (ATP11C blood group))
- ATP8A1 (ATPase phospholipid transporting 8A1)
- ATP8A2 (ATPase phospholipid transporting 8A2)
- ATP8B1 (ATPase phospholipid transporting 8B1)
- ATP8B2 (ATPase phospholipid transporting 8B2)
- ATP8B3 (ATPase phospholipid transporting 8B3)
- ATP8B4 (ATPase phospholipid transporting 8B4 (putative))
- ATP9A (ATPase phospholipid transporting 9A)
- BDH1 (3-hydroxybutyrate dehydrogenase 1)
- CEPT1 (choline/ethanolamine phosphotransferase 1)
- CHKA (choline kinase alpha)
- CHPT1 (choline phosphotransferase 1)
- CLC (Charcot-Leyden crystal galectin)
- LCAT (lecithin-cholesterol acyltransferase)
- LPCAT1 (lysophosphatidylcholine acyltransferase 1)
- LPCAT2 (lysophosphatidylcholine acyltransferase 2)
- LPCAT3 (lysophosphatidylcholine acyltransferase 3)
- LRAT (lecithin retinol acyltransferase)
- LYPLA1 (lysophospholipase 1)
- LYPLA2 (lysophospholipase 2)
- MOGAT2 (monoacylglycerol O-acyltransferase 2)
- PCTP (phosphatidylcholine transfer protein)
- PCYT1A (phosphate cytidylyltransferase 1A, choline)
- PCYT1B (phosphate cytidylyltransferase 1B, choline)
- PEBP1 (phosphatidylethanolamine binding protein 1)
- PEBP4 (phosphatidylethanolamine binding protein 4)
- PEMT (phosphatidylethanolamine N-methyltransferase)
- PITPNA (phosphatidylinositol transfer protein alpha)
- PITPNB (phosphatidylinositol transfer protein beta)
- PITPNM1 (phosphatidylinositol transfer protein membrane associated 1)
- PITPNM2 (phosphatidylinositol transfer protein membrane associated 2)
- PITPNM3 (PITPNM family member 3)
- PLA2G10 (phospholipase A2 group X)
- PLA2G12A (phospholipase A2 group XIIA)
- PLA2G12B (phospholipase A2 group XIIB)
- PLA2G15 (phospholipase A2 group XV)
- PLA2G1B (phospholipase A2 group IB)
- PLA2G2A (phospholipase A2 group IIA)
- PLA2G2C (phospholipase A2 group IIC)
- PLA2G2D (phospholipase A2 group IID)
- PLA2G2E (phospholipase A2 group IIE)
- PLA2G2F (phospholipase A2 group IIF)
- PLA2G3 (phospholipase A2 group III)
- PLA2G4A (phospholipase A2 group IVA)
- PLA2G4B (phospholipase A2 group IVB)
- PLA2G4C (phospholipase A2 group IVC)
- PLA2G4D (phospholipase A2 group IVD)
- PLA2G4E (phospholipase A2 group IVE)
- PLA2G4F (phospholipase A2 group IVF)
- PLA2G5 (phospholipase A2 group V)
- PLA2G6 (phospholipase A2 group VI)
- PLB1 (phospholipase B1)
- PLCD3 (phospholipase C delta 3)
- PLD1 (phospholipase D1)
- PLD2 (phospholipase D2)
- PLD3 (phospholipase D family member 3)
- PLD4 (phospholipase D family member 4)
- PLD6 (phospholipase D family member 6)
- PLSCR1 (phospholipid scramblase 1)
- PLSCR2 (phospholipid scramblase 2)
- PLSCR3 (phospholipid scramblase 3)
- PLSCR4 (phospholipid scramblase 4)
- PLSCR5 (phospholipid scramblase family member 5)
- PLTP (phospholipid transfer protein)
- PNPLA6 (patatin like domain 6, lysophospholipase)
- PTDSS1 (phosphatidylserine synthase 1)
- SCGB1A1 (secretoglobin family 1A member 1)
- SGMS1 (sphingomyelin synthase 1)
- SGMS2 (sphingomyelin synthase 2)
